Organism: Rattus norvegicus
Source: Rat Genome Database disease ontology annotations
Evidence codes: ISO sequence orthology

Genes annotated directly (3):
- Cdh18 (cadherin 18): ISO from ClinVar
- Polr2a (RNA polymerase II subunit A): ISO from ClinVar PMID:25741868
- Foxp2 (forkhead box P2): ISO from OMIM; ISO PMID:11586359; ISO from ClinVar PMID:15877281; 3 more

Shown not to apply (1):
- Foxp2 : no association, ISO PMID:19352412

Disease: speech-language disorder-1
A speech disorder characterized by severe orofacial dyspraxia resulting in largely incomprehensible speech that has material basis in heterozygous mutation in FOXP2 on 7q31.1.
Identifier: DOID:0111275
Synonyms: childhood apraxia of speech; developmental apraxia of speech; FOXP2-RELATED CONDITION; SPCH1; speech and language disorder with orofacial dyspraxia; speech-language disorder type 1
Parent terms: is a autosomal dominant disease; is a apraxia; is a Language Development Disorders; is a speech disorder
